Organism: Homo sapiens
Source: Enrichr library PFOCR Pathways 2023
Set type: genes read from a pathway figure of a published paper
Resource: https://pfocr.wikipathways.org/

Genes (32):
- RHOA (ras homolog family member A)
- PAK3 (p21 (RAC1) activated kinase 3)
- MYBPH (myosin binding protein H)
- ARHGDIB (Rho GDP dissociation inhibitor beta)
- RTKN (rhotekin)
- ROCK1 (Rho associated coiled-coil containing protein kinase 1)
- PIK3CA (phosphatidylinositol-4,5-bisphosphate 3-kinase catalytic subunit alpha)
- ROCK2 (Rho associated coiled-coil containing protein kinase 2)
- CIT (citron rho-interacting serine/threonine kinase)
- MAPK10 (mitogen-activated protein kinase 10)
- CDC42 (cell division cycle 42)
- WAS (WASP actin nucleation promoting factor)
- DIAPH1 (diaphanous related formin 1)
- RPS6KB1 (ribosomal protein S6 kinase B1)
- PFN1 (profilin 1)
- PIK3CB (phosphatidylinositol-4,5-bisphosphate 3-kinase catalytic subunit beta)
- ARHGDIG (Rho GDP dissociation inhibitor gamma)
- CFL1 (cofilin 1)
- WASL (WASP like actin nucleation promoting factor)
- ARHGEF1 (Rho guanine nucleotide exchange factor 1)
- PIK3CD (phosphatidylinositol-4,5-bisphosphate 3-kinase catalytic subunit delta)
- IQGAP1 (IQ motif containing GTPase activating protein 1)
- GNA13 (G protein subunit alpha 13)
- LIMK1 (LIM domain kinase 1)
- RHPN2 (rhophilin Rho GTPase binding protein 2)
- CFL2 (cofilin 2)
- PKN1 (protein kinase N1)
- SRA1 (steroid receptor RNA activator 1)
- TNK2 (tyrosine kinase non receptor 2)
- MAP3K4 (mitogen-activated protein kinase kinase kinase 4)
- IQGAP2 (IQ motif containing GTPase activating protein 2)
- PIK3R2 (phosphoinositide-3-kinase regulatory subunit 2)

Gene list: PMC6113163 F4
Study: PMC6113163
